Organism: Homo sapiens
Source: DisGeNET, all sources
Class: Neoplastic Process

Score 0.1 to 0.3 (9):
BRCA1, BRCA2, EGFR, ERBB2, ESR1, HIF1A, PGR, PIK3CA, TP53

Score below 0.1, mostly text-mined (464):
BCL2, AR, CCND1, CYP19A1, CDH1, ESR2, VEGFA, CD274, GATA3, IGF1R, MMP1, MYC, SERPINE1, TOP2A, ACTB, CD44, CDKN2A, CYP2D6, EPHB6, EZH2, CCN1, EPCAM, MMP9, WNT5A, PPM1D,
FOXP3, AKT1, ALDH1A1, ARF6, BAG1, BCL6, BCYRN1, BSG, CA9, CDKN1A, CDKN1B, CDKN2B, COMT, CST6, CTAA1, CTNNB1, DACH1, TYMP, ETS1, ETV6, F2R, FASN, FGFR1, FGFR2, FLT1,
GNRHR, HDAC1, IFI27, IGF1, IGF2, IL13RA2, KRT19, LNPEP, MAGEA3, MDM2, MEST, MMP14, MT-CO2, NOS3, ABCB1, PI3, SERPINB6, PIK3CB, PIK3CD, PIK3CG, PIP, PLAU, PSMD9, PTEN, PXN,
CXCL12, SLC2A1, SNCG, STAT3, TBX3, THBS2, VIM, ZFP36, ARID1A, HACD1, SCO2, HDAC6, AKR1A1, FST, CAP1, CIB1, ZNRD2, SORBS1, CTCF, DCTN6, NCSTN, BRD4, SH3BP4, SPDEF, GNL3,
PELP1, SETD2, TMED7, WWOX, SLC12A9, PALB2, MAP1LC3B, TICAM2, CD24, TMED7-TICAM2, H3P23, H3P10, ADM, AGTR1, AGTR2, AKT2, ALB, AKR1B1, ALK, ALOX5, APP, FAS, AREG, ATP2B1, ATP2B2,
ATP2B4, AVP, BCS1L, BST2, BUB1B, RUNX2, CCNA2, CD1A, CD9, TNFRSF8, CD47, CD68, CD74, CDK1, SEPTIN7, CDH5, CDK6, CDKN2C, CDKN2D, CHEK1, CHI3L2, KLF6, CLDN3, CLDN7, CRP,
MAPK14, CSTA, CCN2, CTSD, CTSS, CYP1A1, CYP1B1, DAP, ACE, DHCR24, DPYD, ECT2, LPAR1, EEF1B2P2, EPHA2, EIF4EBP1, ELANE, EPHB4, EPO, EPOR, EPS8, ERBB3, ERBB4, ERCC2, ERCC4,
ERG, F2RL2, FABP7, FANCD2, FANCF, FAT1, FDXR, FGF3, FHIT, FKBP1A, FOXO3, FN1, FOLH1, FPR2, MTOR, FSHR, NR5A2, GNAS, GNRH1, GPI, GPER1, GRB7, GSN, GSTP1, GSTT1,
HAS2, HGF, FOXA1, HRG, HSPA8, HSPB1, HSPB2, TNC, IDH2, IGF2R, IGFBP3, IL6, CXCL8, IL10, IL13RA1, IL17A, INSR, IRF1, IRF5, ITGB3, KDR, KIT, KLRC1, KRT14, LCN2,
LDHB, LEP, LEPR, LMNA, LOX, LUM, TM4SF1, MB, MCM2, MDM4, MET, KITLG, MAP3K11, MRC1, ABCC1, MSH3, MUC1, MUC4, NDUFS3, SEPTIN2, NME1, NRF1, TNFRSF11B, OSM, P2RX5,
CNTN3, PAPPA, PAX6, PC, PKD1, PLCB2, PLD2, PLG, PLOD2, POLD1, PON1, CTSA, PRKD1, PRKCZ, MAP2K5, KLK6, PTGS2, PTK2, QSOX1, PTPN12, PTPN14, PYGM, RAC1, RAP1GAP, RARB,
RBM3, REL, RET, TRIM27, RPE65, RPS6, RPS6KB1, RXRG, S100A4, S100A7, CCL1, CCL22, SDC1, SELE, MAP2K4, SFRP1, SIM2, SIPA1, SLN, SNAI1, SOX2, SOX11, SPAM1, TFRC, TGFA,
TGFB1, TGFBR1, TGFBR2, THBS1, THRB, THRSP, TIMP1, TLE1, TLR4, TMPRSS2, TSC1, TSC2, TWIST1, TYMS, TYRP1, UVRAG, VDR, VRK1, XK, XPO1, XRCC1, ZIC1, CXCR4, TFPI2, KMT2D,
BAP1, FZD1, RECK, LGR5, NOP14, RUVBL1, TP63, BECN1, GPAA1, TNFSF10, TNFRSF11A, GGH, PROM1, SPHK1, HERC3, HSPB3, CLDN1, PTTG1, RPS6KA5, S1PR2, KLF4, CD163, SLIT2, NHERF1, TBPL1,
APOBEC3B, NCOR1, GREB1, PUM1, SETD1A, DLGAP5, KEAP1, ARHGEF11, FGFBP1, DNM1L, FSTL3, YAP1, OLFM4, ARFGEF1, MRPL28, SLCO1B1, ARID3B, POSTN, HPSE, USP19, SMR3B, SUB1, TOMM34, CKAP4, FERMT2,
COPS5, PTP4A3, RASSF1, NLRP1, KDM6B, SEPTIN6, TBC1D9, KANK1, TRIM29, PLA2G15, PRKD3, BRMS1, HBP1, BBC3, AGO2, HPGDS, BHLHE22, NXT1, RBM15B, UBQLN1, ADGRE2, G0S2, CHST11, ASAP1, F11R,
GMNN, NUSAP1, HSD17B7, BCL11A, DGCR8, EGLN1, FEV, TRPM7, PRPF38B, ELP3, PBRM1, TRIM62, FBXW7, RNF126, ACSS2, PDGFC, PARD3, SMARCAD1, CEMIP, INTS2, MTUS1, ILRUN, RAPH1, COL18A1, ITFG1,
SNX27, MYCBPAP, MAP3K21, ZNF469, AFAP1L2, ACCS, CBX2, ABCC11, ANKRD30A, MTDH, ARHGAP18, FOXQ1, AZIN2, MARCHF3, WBP2NL, LINC00466, PRIMPOL, CERS6, GADL1, SERPINA13P, MIR146A, MIR195, MIR20A, MIR200C, MIR204,
MIR210, MIR22, MIR223, MIR29B1, MIR29B2, MIR34A, BLID, MIR455, SNORD116@, POTEF, C20orf181, MIR1226, MIR210HG, H3P9

Disease: Invasive carcinoma of breast
UMLS: C0853879
